# Protein o-glycosylation (POGLY)

Organism: Drosophila melanogaster
Source: FlyBase metabolic pathways

Chondroitin sulfate proteoglycan biosynthesis (GACSB) (8):
- CG31743 (uncharacterized protein)
- oxt (peptide O-xylosyltransferase)
- Chsy (Chondroitin sulfate synthase)
- GlcAT-I (Glucuronyltransferase I)
- beta3GalTII (beta-1,3-Galactosyltransferase II)
- Csgalnact (Chondroitin sulfate N-acetylgalactosaminyltransferase)
- beta4GalT7 (beta-4-galactosyltransferase 7)
- Chpf (Chondroitin polymerizing factor)

Protein o-mannosylation (POMAN) (6):
- Tmtc4 (Transmembrane O-mannosyltransferase targeting cadherins 4)
- Tmtc2 (Transmembrane O-mannosyltransferase targeting cadherins 2)
- Tmtc1 (Transmembrane O-mannosyltransferase targeting cadherins 1)
- tw (twisted)
- rt (rotated abdomen)
- Tmtc3 (Transmembrane O-mannosyltransferase targeting cadherins 3)

Protein o-galnacylation (POGALN) (12):
- Pgant5 (Polypeptide N-Acetylgalactosaminyltransferase 5)
- Pgant4 (Polypeptide N-Acetylgalactosaminyltransferase 4)
- Pgant6 (Polypeptide N-Acetylgalactosaminyltransferase 6)
- GlcAT-P (Glucuronyltransferase P)
- Pgant35A (Polypeptide N-acetylgalactosaminyltransferase 35A)
- Pgant7 (Polypeptide N-Acetylgalactosaminyltransferase 7)
- C1GalTA (Core 1 Galactosyltransferase A)
- Pgant2 (Polypeptide N-Acetylgalactosaminyltransferase 2)
- Pgant1 (Polypeptide N-Acetylgalactosaminyltransferase 1)
- Pgant8 (Polypeptide N-Acetylgalactosaminyltransferase 8)
- Pgant3 (Polypeptide N-Acetylgalactosaminyltransferase 3)
- Pgant9 (Polypeptide N-Acetylgalactosaminyltransferase 9)

Heparan sulfate proteoglycan biosynthesis (GAHSB) (13):
- beta3GalTII (beta-1,3-Galactosyltransferase II)
- beta4GalT7 (beta-4-galactosyltransferase 7)
- botv (brother of tout-velu)
- GlcAT-I (Glucuronyltransferase I)
- Hs2st (Heparan sulfate 2-O-sulfotransferase)
- Hs3st-A (Heparan sulfate 3-O sulfotransferase-A)
- Hs3st-B (Heparan sulfate 3-O sulfotransferase-B)
- Hs6st (Heparan sulfate 6-O-sulfotransferase)
- Hsepi (Heparan sulfate C5-epimerase)
- oxt (peptide O-xylosyltransferase)
- sfl (sulfateless)
- sotv (sister of tout-velu)
- ttv (tout-velu)

Protein o-fucosylation (POFUC) (3):
fng O-fut1 O-fut2

Protein o-galactosylation (POGAL) (2):
- CG31915 (uncharacterized protein)
- Plod (procollagen lysyl hydroxylase)

Protein o-glcnacylation (POGLCN) (3):
Eogt Oga sxc

Protein o-glucosylation (POGLC) (3):
- rumi (rumi)
- shams (shams)
- Xxylt (Xyloside xylosyltransferase)

Identifier: FBgg0002102
Parent terms: subgroup of Glycoconjugate metabolism (GLYCJM)
Child terms with annotated genes: Chondroitin sulfate proteoglycan biosynthesis (GACSB) (8); Protein o-mannosylation (POMAN) (6); Protein o-galnacylation (POGALN) (12); Heparan sulfate proteoglycan biosynthesis (GAHSB) (13); Protein o-fucosylation (POFUC) (3); Protein o-galactosylation (POGAL) (2); Protein o-glcnacylation (POGLCN) (3); Protein o-glucosylation (POGLC) (3)
